Curated Gene Ontology annotations of one organism
Evidence codes: ISS sequence or structural similarity

mitochondrial inner membrane (cellular component, GO:0005743)
- MT-CYB (Cytochrome b): located in, ISS

Organism: Akodon juninensis
